Organism: Homo sapiens
Source: Enrichr library OMIM Expanded
Set type: genes associated with a disease
Resource: http://www.omim.org/downloads

Genes (95):
ADCY1, ADCY2, ADCY5, ADORA2A, ADRB2, AHR, AIP, AKAP13, ALS3, ALS7, ALSFTD1, ANG, APC, ARHGEF4, ARNT, AXIN2, BUB1, CAV1, CAV3, CCND1, CDK1, CDX2, CEBPA, CGA, CHMP2B,
CREB1, CREBBP, CRHR1, CSNK2A1, CSNK2A2, CTBP1, CTNNB1, CXCR2, DCTN1, DRD1, DRD2, EGFR, EP300, FIG4, FOS, FUS, GIPC1, GNAI2, GNAQ, GNAS, GTF2B, HDAC2, HMGA2, HNF1A, HNF1B,
HNF4A, HSP90AA1, IGF1R, IQGAP1, JAK1, JAK2, KPNA2, LHB, LHCGR, MEN1, NCOR2, NEFH, NFKB1, NHERF1, NR2F1, OPRD1, PARK7, PIK3R1, PLAG1, PLSA1, POU2F1, PPARA, PPP2CA, PRKACA, PRPH,
PTGIR, PTK2, PTPN13, PTPRK, PTPRU, RELA, RGS18, SETX, SMAD1, SOD1, SPG11, STAT3, TARDBP, TFAP2A, THRA, TRPM7, TSHB, TSHR, VAPB, VIPR1

Set: lateral sclerosis
